glial cell-derived neurotrophic factor receptor signaling pathway
Xenopus tropicalis, Gene Ontology annotations

The series of molecular signals initiated by a ligand binding to a glial cell-derived neurotrophic factor receptor.

Identifier: GO:0035860
Synonyms: GDNF receptor signaling pathway; glial cell derived neurotrophic factor receptor signaling pathway; glial cell line-derived neurotrophic factor receptor signalling pathway; glial cell-derived neurotrophic factor receptor signalling pathway
Parent terms: is a cell surface receptor protein tyrosine kinase signaling pathway
Child terms with annotated genes: GDF15-GFRAL signaling pathway (1)
Aspect: biological process
Evidence codes: IBA biological aspect of ancestor; IEA electronic annotation

Genes annotated directly (6):
- nrtn (neurturin): acts upstream of or within, IEA | involved in, IBA
- pspn (persephin): involved in, IBA
- sulf1 (sulfatase 1): acts upstream of or within, IEA
- sulf2 (sulfatase 2): acts upstream of or within, IEA
- gdnf (glial cell derived neurotrophic factor): involved in, IBA
- artn (artemin): involved in, IBA

Further genes annotated to more specific terms (1):
gdf15
